Organism: Homo sapiens
Source: ChEA3 tissue library, ovary
Content: genes co-expressed with the factor in samples of this tissue

Co-expressed genes (300):
TBK1, SCYL2, GABPA, LRPPRC, ASNSD1, FASTKD2, SF3B1, TWF1, AZIN1, ITCH, TRUB1, API5, WDR43, SPAST, XPO4, RNF138, XRCC5, TMED2, LARP4, FBXO28, SLC71A1, MIER1, MANEA, FAM204A, SP3,
DPY19L4, HEATR1, XRN2, FBXL3, ARL5A, OSBPL8, TRAPPC8, CUL2, ZNF644, LIN7C, ADSS2, CGGBP1, ATG5, AGFG1, GDI2, SOCS4, SRP9, RBM27, LYPLA1, FHIP2A, ARL5B, HLTF, ATF6, CD46, TMTC3,
CALM2, OXR1, MOB1A, PCNP, MTMR6, SLC35A5, SCAMP1, CEBPZ, UBE2D3, ZFR, HNRNPLL, NCOA4, NUP205, CUL5, UBA6, POLR2B, EIF3E, CARNMT1, WDR36, MYNN, PTBP3, XPO1, ABHD13, GTF3C3, CFAP97,
INTS8, C5orf15, ATL2, WDR75, DCLRE1A, NUP58, IPO11, LYSMD3, G2E3, TRAPPC13, ZNF451, MRPL19, YES1, MRPL35, MAP4K3, PRKAA1, RMP64, MSH2, ACADM, ZBTB33, DCUN1D1, FASTKD1, IARS1, ZNF322, LARS1,
ZNF148, LIN9, DNAJB14, TMED7, NDUFS1, CEP20, NDC1, SMARCAD1, CNST, CCT4, SEPTIN2, MORC3, COPB1, ERGIC2, SLC30A6, COP1, AFTPH, NUDCD1, MEMO1, MARCHF7, HMGB1, NBN, STXBP3, CCNT2, PTCD3,
KATNBL1, CFAP36, RLF, ZMPSTE24, MTPN, ACTR3, OSGEPL1, RAB3GAP2, SIKE1, MFN1, AQR, ORMDL1, PPP4R2, GORAB, DHX15, PKN2, BNIP2, IDE, OPA1, PDCD6IP, VEZT, HCFC2, FYTTD1, ZZZ3, SNX6,
SELENOF, DSG2, NPAT, BBS10, ATP6V1A, CIBAR1, NCKAP1, BZW1, POLR2M, ZMYM2, IMPACT, SLC25A12, RPS7, CLDN12, SHOC2, GNPAT, RPS27, MTERF3, LTN1, DDX50, BLZF1, HBS1L, MCMBP, OLA1, INTS7,
CCNG1, CEP97, ZBTB41, SREK1IP1, ZNF680, IBTK, TMEM230, BTF3L4P2, ZMYM1, BTBD1, CREB1, OBI1, RIOX2, GOLT1B, NOC3L, TM9SF3, PRKRA, TTC27, UBE3A, AP3M1, UHMK1, RSL24D1, MOB4, U2SURP, CANX,
CAB39, NUP155, MRPS35, CDK17, POT1, EDEM3, MFF, EXOC5, PIK3C2A, ERLEC1, IFIT5, TGDS, FCHO2, RAB18, SLC30A9, CAPZA2, CSNK2A1, SUV39H2, MSH3, UQCRC2, TRIP12, FKTN, RPS3A, RAP1B, DRAM2,
UFL1, RARS1, ZDHHC20, MICU2, NAA50, RBBP9, WAPL, SINHCAF, TRMT1L, TENT2, IKZF5, LRRC40, ECT2, RHOQ, RWDD4, G3BP1, CPNE3, RYK, LIMS1, SNX16, PDS5A, RAB2A, MMADHC, DLAT, CCNC,
LCA5, NUP133, FAR1, TM9SF2, PRDX3, DESI2, STT3B, COPS2, NMD3, NEDD1, ZBTB6, SRPK1, FBXO3, PRIM2, TSN, LAMTOR3, ACTR2, SRSF3, OMA1, OTUD6B, B3GNT2, ARMC8, CPSF3, PIK3R4, C5orf24,
WASHC4, ARMC1, PPP2R5C, ASF1A, ZNF845, VPS26A, NUP54, PDCD10, ANKRD46, ZNF410, ACTL6A, CAND1, PNRC2, TIA1, CTNNB1, PGM2, ZNF800, TPP2, WARS2, PGGT1B, SPRED1, NRAS, CDC42, SELENOI, CASD1

Transcription factor: FOXN2 (forkhead box N2)
